positive regulation of G2/MI transition of meiotic cell cycle
Saccharomyces cerevisiae S288C, Gene Ontology annotations

Any signaling pathway that activates or increases the activity of a cell cycle cyclin-dependent protein kinase to modulate the switch from G2 phase to MI phase of the meiotic cell cycle.

Identifier: GO:0110032
Parent terms: is a regulation of G2/MI transition of meiotic cell cycle; is a positive regulation of meiotic cell cycle phase transition; is a positive regulation of cell cycle G2/M phase transition
Regulates: positively regulates G2/MI transition of meiotic cell cycle
Aspect: biological process
Evidence codes: IBA biological aspect of ancestor

Genes annotated directly (1):
- MIH1 (putative tyrosine protein phosphatase MIH1): involved in, IBA
